Gene set: glutamate receptor signaling pathway (GO:0007215)
Species: Caenorhabditis elegans
Database: WormEnrichr library GO Biological Process GeneRIF
Set type: genes linked to the term through PubMed papers that mention both

Genes (23):
- vab-1 (Ephrin receptor 1)
- dop-2 (Dopamine receptor 2)
- cmk-1 (Calcium/calmodulin-dependent protein kinase type 1)
- swip-10 (Metallo-beta-lactamase domain-containing protein 1)
- mgl-2 (G-protein coupled receptors family 3 profile domain-containing protein)
- sol-1 (Suppressor of lurcher protein 1)
- sol-2 (CUB domain-containing protein)
- magi-1 (Guanylate kinase;Membrane-associated guanylate kinase, WW and PDZ domain-containing protein 2;PDZ domain-containing protein)
- daf-7 (Dauer larva development regulatory growth factor daf-7)
- unc-43 (Calcium/calmodulin-dependent protein kinase II association-domain domain-containing protein;Calcium/calmodulin-dependent protein kinase type II)
- casy-1 (Calsyntenin C-terminal domain-containing protein;Secreted calsyntenin-1)
- klp-4 (Kinesin motor domain-containing protein)
- unc-7 (Innexin;Innexin unc-7)
- npr-9 (Galanin-like G-protein coupled receptor npr-9)
- rpm-1 (E3 ubiquitin-protein ligase rpm-1)
- unc-116 (Kinesin heavy chain)
- glr-5 (GLutamate Receptor family (AMPA))
- dnj-17 (DnaJ homolog subfamily C member 21)
- pmk-3 (Mitogen-activated protein kinase pmk-3;mitogen-activated protein kinase)
- glr-2 (Glutamate receptor 2)
- aak-2 (5'-AMP-activated protein kinase catalytic subunit alpha-2)
- glr-1 (Glutamate receptor 1)
- rab-10 (Ras-related protein Rab-10)
